Leukemia_Takeda06_309genes
Homo sapiens, GeneSigDB

TABLE S2. Effect of NUP98-HOXA9 on gene transcription at 3 d after transduction

Tissue: Leukemia
Study organism: Human
Platform: affy_U133Plus2
Source paper: PMID 16818636, TableS21

Genes (216):
TCN1, DDX60, RIGI, ADRB1, RP1-170O19.21, TRIM25, REN, SAMD9, CH25H, OAS2, ERG, BEND6, MLLT3, GLUL, DDX60L, CRHBP, RPS6KA5, GBP1, ALOX5, IRX3, RNASE6, DTX3L, RP11-357H14.7, HOXA6, AC004917.1,
IRF9, LGALS3BP, QPRT, KLF5, MTCL1, ENTPD1, CTSG, ARID5B, JCHAIN, HOXA7, LIF, PARP10, PDE1C, CREBRF, PARP14, ANGPT1, MEIS1, FCGR2B, CLEC10A, RAPGEF5, PTGS2, STAT1, OASL, HOPX, IRF7,
CRISP3, CXCL10, PLSCR1, PTPRD, USP18, DMXL2, IL7R, CCL7, HLX, ALDH1A1, EPSTI1, S100A9, CD69, RAB27B, RNF213, SP110, IFIH1, NEGR1, IFI16, SDSL, FCGR2C, EIF2AK2, IFIT2, TEX15, PRSS23,
PBX3, HOXA5, BAMBI, IFI44, IDO1, CAV1, OSM, COL24A1, MYCT1, RHOBTB1, ADGRG3, ETS1, SCN9A, AC112641.1, CRISP2, PLPP1, INPP4B, OLFM3, MAP7, CLSTN3, FCRL4, PARP12, SLC12A8, IFIT3, SHFL,
GMPR, OSBPL6, ARHGAP22, FREM1, SCN2A, TRIM9, PDE3A, GBP3, BST2, MVB12A, PTPN13, NCOA7, ISG15, HBE1, XAF1, SPINK2, ATP1B1, HOXB3, IGHM, ALB, SERPING1, ARHGEF3, APLF, MX2, TOX,
HERC5, ACSL4, FGF18, VNN1, HGF, PARP9, ZNF503, HERC6, BDNF, FOXP1, MAFB, PCDH9, RP11-305O6.3, SOX4, CELA2B, TSLP, CDKN1C, ATP10D, BMP2K, PTGS1, EVI2A, IGFBP4, RBPMS, TRIM22, KIAA0513,
IFIT1, SLC5A3, S100A10, RTN1, PHACTR4, MEF2C, IFITM1, S100A8, STAT2, IFI27, ACSM3, SAMD9L, MECOM, PTGER3, TTC28, AHR, ARRDC4, HOXA3, TGFBI, MIR21, ANGPT2, GLYATL2, RAP1A, NKAIN2, DST,
MVP, IFI35, MALAT1, RSAD2, ERMAP, OAS1, RP4-697K14.7, CXCL5, GUCY1A1, CCL18, IFI6, OFD1, CARINH, TXK, CYP1A1, OAS3, AUTS2, PPBP, SLC27A6, KIF13A, CMPK2, NFAT5, IFI44L, MX1, NDFIP2,
CLEC2B, H2AC6, GALNT2, APOL4, PRG3, CD163, LY6E, MYCN, LOX, NEAT1, IFIT5, HEY1, PLA2G4A, RP5-892G19.1, ST6GALNAC1, FRAS1
